Organism: Candida albicans SC5314
Source: Candida Genome Database phenotype annotations

Genes whose perturbation gives this phenotype (1):
- IMH3 (IMP dehydrogenase): null, heterozygous diploid, classical genetics PMID:15665003

Phenotype: resistance to chemicals: decreased (mizoribine)
Parent terms: is a resistance to chemicals: decreased
